Organism: Homo sapiens
Source: Harmonizome
Gene-disease associations sourced from curated repositories, GWAS catalogues, animal models and the scientific literature

## Developmental Dysplasia Of The Hip 1
Genes: GDF5

## Colon Carcinoma Metastatic In The Liver
Genes: TP53

## Gluthathione Synthetase Deficiency
Genes: GSS, OPLAH

## Alopecia Areata 2
Genes: IL17A

## Abnormality Of Vertebral Epiphysis Morphology
An anomaly of one or more epiphyses of one or more vertebrae. (Human Phenotype Ontology, HP_0100734)
Genes: COL2A1

## Pulmonary Infarction
Genes: CRP

## Chest Wall Sarcoma
Genes: TP53

## Abnormality Of Lower Limb Joint
Genes: FGFR3

## Myoclonic Absences
Genes: KCNB1, SLC2A1

## Ureterovesical Junction Obstruction
a partial or total blockage of the valve-like structure found at the site of entry of the ureter into the urinary bladder (Mammalian Phenotype Ontology, MP_0011492)
Genes: AGTR2, HNF1B

## External Resorption Of Tooth
Genes: RUNX2

## Tropical Eosinophilic Pneumonia
Genes: MYD88

## Glutaric Acidemia
An increased concentration of glutaric acid in the blood. (Human Phenotype Ontology, HP_0003530)
Genes: ETFA, ETFB, ETFDH

## Unilateral Alveolar Cleft Of Maxilla
Genes: NEK1

## Placental Dysplasia
Genes: VEGFD, VEGFA

## Immature Ovarian Teratoma
Genes: AVP, ESR1, TG

## Malignancy-Associated Membranous Nephropathy
Genes: PLA2G1B, PLB1, THSD7A, YWHAZ

## Infectious Encephalitis
Genes: CXCL13, S100B

## Somatoform Disorder
A disease of mental health that involves physical symptoms suggesting a physical illness where the biological or medical cause of the symptoms is indeterminate. (Human Disease Ontology, DOID_4737)
Genes: TPH1

## Coronary Sclerosis, Medial, Of Infancy
Genes: ENPP1

## Hypergonadotropic Amenorrhea
Genes: BRD2, CD38, FSHR

## Refractory Neutropenia
Genes: IL1A, IL1RN, TNF, TNFRSF1B

## Squamous Epithelial Hyperplasia
Genes: CASP8

## Congenital Foot Contraction Deformities
Genes: BICD2

## Auditory Neuropathy And Optic Atrophy
Genes: FDXR

## Cerebellar Hemisphere Hypoplasia
Genes: SON, TSEN34

## Lip Hyperpigmentation
Genes: STK11

## Somatostatinoma
Genes: EPAS1, IFNG, SST, SSTR2, SSTR5

## Breast Carcinoma With Choriocarcinomatous Features
Genes: ESR1, PGR

## Acute Cystitis
A cystitis characterized by a sudden onset or severe symptoms. (Human Disease Ontology, DOID_13148)
Genes: CXCR1, KRT20, SERPINB2, TAC1, TACR1, TLR4


Collection: DisGeNET Gene-Disease Associations
